# MHH-CALL-2

Organism: Homo sapiens
Source: Harmonizome dataset COSMIC Cell Line Gene CNV Profiles
Set type: cell line
Association: gene-cell line associations by copy number variation of gene across cell lines
Measurement: copy number variation by microarray

disease: leukemia, pre-B cell (Cell Line Ontology, CLO_0007715)

Low copy number (6):
- RHD (Rh blood group D antigen)
- USP17L3 (ubiquitin specific peptidase 17 like family member 3)
- DEFB109B (defensin beta 109B)
- PSG4 (pregnancy specific beta-1-glycoprotein 4)
- LOC284344 (uncharacterized LOC284344)
- CES1P1 (carboxylesterase 1 pseudogene 1)
